Organism: Homo sapiens
Source: Alliance of Genome Resources disease annotations
Evidence codes: IAGP association of genotype and phenotype

Associated genes (1):
- CLCN4 (Cl-/H+ antiporter 4): implicated, IAGP

Disease: Raynaud-Claes syndrome
A syndromic X-linked intellectual disability characterized by borderline to severe intellectual disability, impaired language development, and variable additional features including; behavioral problems, psychiatric disorders, seizures, progressive ataxia, brain abnormalities, and facial dysmorphisms that has material basis in heterozygous or hemizygous mutation in the CLCN4 gene on chromosome Xp22.2.
Identifier: DOID:0112060
Synonyms: CLCN4-RELATED CONDITION; CLCN4-RELATED DISORDER; CLCN4-RELATED X-LINKED INTELLECTUAL DISABILITY SYNDROME; INTELLECTUAL DISABILITY, X-LINKED 49; mental retardation, X-linked 15; mental retardation, X-linked 49
Parent terms: is a syndromic X-linked intellectual disability; is a X-linked dominant disease
